PMC8044433-mmc4.xlsx-Sheet1-Subacute LPS Microglia IRF6
Homo sapiens, Enrichr library Rummagene transcription factors

Study: PMC8044433
Set type: gene sets mined from supplementary tables of open-access papers
Resource: https://rummagene.com/

Genes (412):
DDIT4, TMEM167A, NEMF, SP100, EIF3E, TAF1D, HSP90AA1, TXNRD1, DNAJA1, ENO1, PTPRF, CPD, PTPRC, CTAGE8, SDC4, APP, CCT6A, CCNL1, IFITM3, ITGB1, RPS26, IFITM2, HSP90AA4P, SLC39A14, PSMD14,
LRRC25, NUCB2, RPSA, TRIP11, TLR2, PARP14, GUSB, HCAR2, NEDD8, DENR, COX6A1, RPS3, PRDX5, EIF2S2, DNAJC3, NPM1, TOMM70, KLF13, UBA52, SSR4, FKBP5, MANF, MRPL33, NCF1B, RRBP1,
MYO9A, GGNBP2, NME1, CD14, NIN, TMED9, RPL3, EIF3A, CCL2, FILIP1L, CXCL16, GCNT2, GCNT1, LRPAP1, RPL8, TPR, CD72, SNX1, CD244, COX6B1, DDX21, RTP4, BTF3, ZBP1, LRRFIP1,
RTCB, TM9SF3, PTPN6, RPS18, LDHA, NOP56, TANK, CCT8, SNX10, RPL32, EIF5AL1, ELL2, APOE, RPS7, SPINT1, NDUFA12, MTHFD2, NUCLEOLIN, SELENOS, NOP14, CTSV, TARS1, PDIA4, FCGR1BP, PRDX1,
CEBPB, VARS1, RPL26L1, RIPOR2, NCF1C, CP, CD52, HSPA8, PELI1, NLRP3, RPL10A, RASSF4, XBP1, COX8A, MT-ND1, RAN, SRGN, ID2, PPIB, UTP14A, MYBBP1A, CD63, PSMC1, TMED10, PLEK,
WNK1, GPR65, SPCS2, ACER3, SMC1A, NOP58, MARCKSL1, CCDC86, EEF1B2, PABPC3, SLC31A2, RPN1, SLC25A5, APLP2, HSPD1, PABPC1, SYNCRIP, CHD4, SLFN5, ANP32B, CD74, RPLP0, OGFRL1, NFKBIA, WDR43,
MORC3, TUBB, RNF169, VPS13C, APOBEC1, RNPEP, METTL1, ATP2A2, DDOST, ACTR3, LACC1, TSPO, CAPRIN1, IL15RA, CYBB, RANBP2, PSME1, YBX1, NOLC1, FLNA, RPL26, DRAM2, LYST, IER3, RARS1,
SET, HCK, MSR1, RPS26P11, RRS1, PSMA7, RPL22L1, EIF2AK2, CLEC5A, C5AR1, RPL38, MIA2, TPM4, BCAP29, CCND1, PSMD4, RPN2, CTSH, FTH1, SOAT1, EPRS1, MNDA, SDAD1, SAMHD1, MILR1,
ETF1, PSMC2, EIF4A1, NCF1, GPX1, MGAT2, AK2, RPSA2, IFI30, UBE2K, RAB32, GNL3, TMED5, LCP2, LUZP1, PLA2G4A, RPLP0P6, AP1S2, PITPNA, ARPC1B, CCDC47, CD300LF, UTP14C, ATP5F1C, GTF2F1,
CRELD2, CYBA, RPS20, PTPN1, RPLP2, LYN, MIA3, NKTR, RPS9, HNRNPU, CSDE1, FMNL2, APOBR, TAGLN2, DDX24, EEF1A1, HNRNPAB, CD302, LGALS3BP, RANBP1, TLN1, DHX9, ARHGDIB, PA2G4, CTAGE1,
HSD17B12, GBP7, CCL5, FYB1, IRF9, RPS2, NAAA, NUFIP2, CTAGE6, STIP1, SSR2, XRN2, SOD2, SKAP2, C3AR1, RPS27L, RPL4, N4BP1, FXYD5, HSP90AB3P, XAF1, B4GALT1, SLA, BOLA2B, PYHIN1,
DNAJB11, PSME2, SMARCAD1, RPS8, CCT5, PFN1, MRPS10, ATP8A1, SAMD9L, TNIP2, RPS11, COX5B, CSF2RA, PSMD12, RPL22, PPP1R21, CASP1, TCP1, RBPJ, GOLGA4, LSM6, BOLA2, CCNL2, EEF1G, ATP1A1,
ISG15, HSPA5, ADAM10, BST2, SERBP1, PILRB, MCL1, LAT2, MSN, SLC3A2, DNM1L, COX7B, IMMT, MCTP1, TNF, MT-CO1, RPS15A, TET2, COXFA4, CHMP2A, RPS19, IL1B, RACK1, SEC61B, FAM111A,
HCAR3, IL2RG, NAA25, RNF149, RBM26, PSMC5, HERPUD1, HEBP1, PDIA3, P4HB, KNOP1, IER2, FTSJ3, CAPZA2, ALG5, RPS4X, FCGR1A, CLEC2D, HSPA9, ATP5F1B, NFKBIZ, CEPT1, DST, RPL14, NFE2L1,
RPS25, EIF2S1, SERP1, SHISA5, EEF1A1P5, RPL6, GALNT7, CACYBP, PDIA6, IGSF6, EHD1, GPATCH4, CTSL, PSMC3, CFL1, CBX5, HSP90AB1, PKM, STAT1, TPD52, RPF2, LCP1, FGR, RPL13A, CTAGE9,
UQCRQ, WDR3, ALOX5AP, CALM1, MARCO, CTSZ, GPR84, HINT1, SNRPD3, EIF4G1, DAB2, HSPE1, GBP4, GRIPAP1, IFIH1, HACD2, POSTN, AGPAT5, EMP3, MMP14, PSMA6, TGFBI, SOCS3, CTAGE15, THRAP3,
SETSIP, SDF2L1, RPS5, CTAGE4, SLK, MT-ND5, HSPA4, MAN2A1, MAP3K8, M6PR, CTSC, EIF5A
